muscle cell of metathoracic ventral oblique muscle 2
Drosophila melanogaster, Alliance of Genome Resources curated wild-type expression

Any muscle cell (FBbt:00005074) that is part of some metathoracic ventral oblique muscle 2 (FBbt:00058402).

Identifier: FBbt:00000571
Synonyms: T3 vio2 cell; T3 VO2 cell
Parent terms: is a metathoracic ventral oblique muscle cell; is a muscle cell of ventral oblique muscle 2; part of metathoracic ventral oblique muscle 2

Genes expressed here (1):
- Ptx1 (Ptx1): (embryonic stage 16, in situ reporter) PMID:9431811
